Gene list: ILK_TARGET_GENES
Species: Homo sapiens
Database: MSigDB 2026.2.Hs, GTRD transcription factor targets
Description: Genes containing one or more binding sites for UniProt:Q13418 (ILK) in their promoter regions (TSS -1000,+100 bp) as identified by GTRD version 20.06 ChIP-seq harmonization.
Publication: PMID 30445619
Exact source: Q13418

Members (27):
- ATF7IP2 (activating transcription factor 7 interacting protein 2)
- C12orf76 (chromosome 12 open reading frame 76)
- CARD8-AS1 (CARD8 antisense RNA 1)
- ENSG00000206898
- IKBKB-DT (IKBKB divergent transcript)
- KCNAB1 (potassium voltage-gated channel subfamily A regulatory beta subunit 1)
- LINC01719 (long independently transcribed non-coding RNA 1719)
- LINC01732 (long independently transcribed non-coding RNA 1732)
- LINC02252 (long independently transcribed non-coding RNA 2252)
- LINC02842 (long independently transcribed non-coding RNA 2842)
- LSM10 (LSM10, U7 small nuclear RNA associated)
- MIR4766 (microRNA 4766)
- NDUFAB1 (NADH:ubiquinone oxidoreductase subunit AB1)
- OPLAH (5-oxoprolinase, ATP-hydrolysing)
- PPP4R1L (protein phosphatase 4 regulatory subunit 1 like (pseudogene))
- RNU2-2 (RNA, U2 small nuclear 2)
- SAMD9L (sterile alpha motif domain containing 9 like)
- SEC14L1 (SEC14 like lipid binding 1)
- SEC24C (SEC24 homolog C, COPII component)
- SNHG20 (small nucleolar RNA host gene 20)
- SNX29-AS3 (SNX29 antisense RNA 3)
- STRIP1 (striatin interacting protein 1)
- TULP2 (TUB like protein 2)
- TYW2 (tRNA wybutosine-synthesizing protein 2)
- WDR74 (WD repeat domain 74)
- ZFYVE1 (zinc finger FYVE-type containing 1)
- ZSCAN31 (zinc finger and SCAN domain containing 31)
